Organism: Danio rerio
Source: Gene Ontology annotations
Aspect: biological process
Evidence codes: IBA biological aspect of ancestor

Genes annotated directly (1):
- marchf1 (membrane-associated ring finger (C3HC4) 1): involved in, IBA

Further genes annotated to more specific terms (10):
b2m, b2ml, mhc2d4b, mhc2d8.35a1, mhc2d8.35b2, mhc2d8.46a, mhc2dbb, mhc2dga, mhc2dhb, zmp:0000001006

GO term: antigen processing and presentation of peptide antigen via MHC class II
The process in which an antigen-presenting cell expresses a peptide antigen on its cell surface in association with an MHC class II protein complex. The peptide antigen is typically, but not always, processed from a whole protein.
Identifier: GO:0002495
Synonyms: peptide antigen processing and presentation via MHC class II
Parent terms: is a antigen processing and presentation of peptide or polysaccharide antigen via MHC class II; is a antigen processing and presentation of peptide antigen
Child terms with annotated genes: peptide antigen assembly with MHC class II protein complex (10); antigen processing and presentation of exogenous peptide antigen via MHC class II (10)
